Gene set: autoregulatory
Species: Homo sapiens
Database: Harmonizome dataset GeneRIF Biological Term Annotations
Set type: biological term
Association: gene-biological term associations from literature-supported statements describing functions of genes
Measurement: association by literature curation

Genes (81):
- AKT1 (AKT serine/threonine kinase 1)
- BCL6 (BCL6 transcription repressor)
- BRAF (B-Raf proto-oncogene, serine/threonine kinase)
- CDKN2A (cyclin dependent kinase inhibitor 2A)
- DCPS (decapping enzyme, scavenger)
- DEAF1 (DEAF1 transcription factor)
- E2F1 (E2F transcription factor 1)
- E2F2 (E2F transcription factor 2)
- E2F3 (E2F transcription factor 3)
- EAF1 (ELL associated factor 1)
- EAF2 (ELL associated factor 2)
- EGFR (epidermal growth factor receptor)
- EZH2 (enhancer of zeste 2 polycomb repressive complex 2 subunit)
- FAS (Fas cell surface death receptor)
- FASLG (Fas ligand)
- FOXO3 (forkhead box O3)
- GDNF (glial cell derived neurotrophic factor)
- GTF2IRD1 (GTF2I repeat domain containing 1)
- HAMP (hepcidin antimicrobial peptide)
- HMGA1 (high mobility group AT-hook 1)
- HNRNPH1 (heterogeneous nuclear ribonucleoprotein H1)
- HTR1A (5-hydroxytryptamine receptor 1A)
- IGF2BP1 (insulin like growth factor 2 mRNA binding protein 1)
- IL10 (interleukin 10)
- IL13 (interleukin 13)
- IL17A (interleukin 17A)
- IL1R2 (interleukin 1 receptor type 2)
- IL27 (interleukin 27)
- JAG1 (jagged canonical Notch ligand 1)
- KCNIP3 (potassium voltage-gated channel interacting protein 3)
- LRRK2 (leucine rich repeat kinase 2)
- MDM2 (MDM2 proto-oncogene)
- MIR15A (microRNA 15a)
- MIR185 (microRNA 185)
- MIR200C (microRNA 200c)
- MIR20A (microRNA 20a)
- MIR21 (microRNA 21)
- MTA1 (metastasis associated 1)
- MYB (MYB proto-oncogene, transcription factor)
- MYCN (MYCN proto-oncogene, bHLH transcription factor)
- NANOG (Nanog homeobox)
- NFKBIA (NFKB inhibitor alpha)
- NOTCH3 (notch receptor 3)
- NR1H3 (nuclear receptor subfamily 1 group H member 3)
- NR1H4 (nuclear receptor subfamily 1 group H member 4)
- NSD1 (nuclear receptor binding SET domain protein 1)
- NUCLEOLIN (nucleolin multifunctional protein)
- PABPC1 (poly(A) binding protein cytoplasmic 1)
- PAH (phenylalanine hydroxylase)
- PAX5 (paired box 5)
- PAX6 (paired box 6)
- PDCD4 (programmed cell death 4)
- PELI1 (pellino E3 ubiquitin protein ligase 1)
- PLD1 (phospholipase D1)
- PLK2 (polo like kinase 2)
- PML (PML nuclear body scaffold)
- POU5F1 (POU class 5 homeobox 1)
- PRDM1 (PR/SET domain 1)
- PRKCA (protein kinase C alpha)
- RCHY1 (ring finger and CHY zinc finger domain containing 1)
- RLN2 (relaxin 2)
- SLC8A3 (solute carrier family 8 member A3)
- SNUPN (snurportin 1)
- SOX2 (SRY-box transcription factor 2)
- STMN1 (stathmin 1)
- TAL1 (TAL bHLH transcription factor 1, erythroid differentiation factor)
- TBX2 (T-box transcription factor 2)
- TEK (TEK receptor tyrosine kinase)
- TFAP2A (transcription factor AP-2 alpha)
- TGFB1 (transforming growth factor beta 1)
- TP53 (tumor protein p53)
- TP63 (tumor protein p63)
- TP73 (tumor protein p73)
- TRIM28 (tripartite motif containing 28)
- TUBB4A (tubulin beta 4A class IVa)
- UGT2B7 (UDP glucuronosyltransferase family 2 member B7)
- UIMC1 (ubiquitin interaction motif containing 1)
- WNT4 (Wnt family member 4)
- WT1 (WT1 transcription factor)
- YAP1 (Yes1 associated transcriptional regulator)
- YBX1 (Y-box binding protein 1)
